# Colon_LopezDeSilanes05_36genes

Organism: Homo sapiens
Source: GeneSigDB
Tissue: Colon
Study organism: Human
Platform: Custom cDNA Array
Source paper: PMID 16227602, Table11

TABLE 1. TIA-1 motif-bearing targets on cDNA arraysa a Partial list of genes encoding transcripts more abundantly found in association with TIA-1 (TIA-1 IP material) in either untreated (control) cells or after heat shock used to create the experimental data set and derive the TIA-1 motif. A complete list of transcripts enriched after TIA-1 IP compared with IgG IP is available from the authors upon request. b The relative position(s) of the TIA-1 motif within each transcript and the corresponding scores (shown in parentheses) are indicated. c ID  identification. d Z-ratio columns reflect the differences in signal intensity in a comparison of TIA-1 IP with IgG IP array spots (Materials and Methods). Transcripts were deemed TIA-1 targets when Z ratios were >1 in the HS array. Boldface  transcripts enriched in TIA-1 IP compared with IgG IP. e FGF  fibroblast growth factor.

Genes (28):
- MAL2 (mal, T cell differentiation protein 2)
- CERS2 (ceramide synthase 2)
- CSTB (cystatin B)
- APEX1 (apurinic/apyrimidinic endodeoxyribonuclease 1)
- GGCX (gamma-glutamyl carboxylase)
- CHRAC1 (chromatin accessibility complex subunit 1)
- ATP6V1G1 (ATPase H+ transporting V1 subunit G1)
- SNRPF (small nuclear ribonucleoprotein polypeptide F)
- CASP7 (caspase 7)
- SDC1 (syndecan 1)
- CALM2 (calmodulin 2)
- RAN (RAN, member RAS oncogene family)
- ZYX (zyxin)
- NRAS (NRAS proto-oncogene, GTPase)
- PPIL4 (peptidylprolyl isomerase like 4)
- CDH1 (cadherin 1)
- CHST12 (carbohydrate sulfotransferase 12)
- NR2F2 (nuclear receptor subfamily 2 group F member 2)
- TOR1B (torsin family 1 member B)
- HPGD (15-hydroxyprostaglandin dehydrogenase)
- ZFR (zinc finger RNA binding protein)
- SLAMF1 (signaling lymphocytic activation molecule family member 1)
- CDK9 (cyclin dependent kinase 9)
- CXADR (CXADR cell adhesion molecule)
- PSMD10 (proteasome 26S subunit, non-ATPase 10)
- ZFP36L2 (ZFP36 like 2 zinc finger CCCH-type)
- MAGEF1 (MAGE family member F1)
- ACTB (actin beta)
